# cold sensitivity: decreased

Organism: Saccharomyces cerevisiae S288C
Source: Saccharomyces Genome Database phenotype annotations

Sensitivity to temperatures that are lower than optimal growth temperature.

Genes whose perturbation gives this phenotype (24):
- CAJ1 (Caj1p): overexpression, classical genetics, reduced temperature (12°C), slightly better growth at 12 deg C, when expressed from the TEF1 promoter; ability to improve growth PMID:32777224; overexpression, classical genetics, reduced temperature (12°C), slightly better growth at 12 deg C relative to wt, when expressed from either the TEF1 or ADH1 promo PMID:32777224
- CTO1 (Cto1p): overexpression, homozygous diploid, reduced temperature (10°C) PMID:25725023; overexpression, homozygous diploid, tryptophan rich medium | reduced temperature (10°C) PMID:25725023
- DET1 (acid phosphatase DET1): null, classical genetics, reduced temperature (16°C), upc2-1 mutant background PMID:19060182
- ESL2 (Esl2p): overexpression, homozygous diploid, reduced temperature (10°C) PMID:25725023
- HSP12 (lipid-binding protein HSP12): null, classical genetics, hsp12-Δ strain more resistant to freezing at -20 °C than wild-type, shows increased cell viability d PMID:19383678
- INP51 (phosphoinositide 5-phosphatase INP51): conditional, classical genetics, cold tolerant; mutant cells form colonies on solid media PMID:9565610; null, classical genetics, reduced temperature (12°C), cold tolerant; mutant cells form colonies on solid media and reach saturation density in liquid cult PMID:9565610; null, classical genetics, reduced temperature (12°C), null mutant grows vigorously, while the wt strain grows poorly below 15 deg C PMID:9560389
- INP52 (phosphatidylinositol-3-/phosphoinositide 5-phosphatase INP52): null, classical genetics, reduced temperature (12°C), grows modestly below 15 deg C compared to wt which grows poorly PMID:9560389
- NAP1 (histone chaperone NAP1): null, classical genetics, reduced temperature (15°C) PMID:7622567
- NEW1 (New1p): reduction of function, systematic mutation set, reduced temperature (20°C) PMID:34663920
- NSG2 (Nsg2p): overexpression, homozygous diploid, reduced temperature (10°C) PMID:25725023
- OSH3 (oxysterol-binding protein related protein OSH3): null, homozygous diploid, reduced temperature (20°C), similar results obtained at 16 deg C PMID:12054531; null, classical genetics, reduced temperature (16°C) PMID:17082746
- PCK1 (phosphoenolpyruvate carboxykinase PCK1): overexpression, homozygous diploid, reduced temperature (10°C) PMID:25725023
- PHO87 (SPX domain-containing inorganic phosphate transporter): overexpression, homozygous diploid, tryptophan rich medium | reduced temperature (10°C) PMID:25725023
- PHO90 (SPX domain-containing inorganic phosphate transporter): overexpression, homozygous diploid, tryptophan rich medium | reduced temperature (10°C) PMID:25725023
- RAS2 (Ras family GTPase RAS2): null, classical genetics, reduced temperature (12°C) PMID:22747505
- RPL10 (60S ribosomal protein uL16 RPL10): reduction of function, classical genetics, reduced temperature (15°C), mutant displays enhanced growth at reduced temperature relative to wild type PMID:18824477
- RPS14A (40S ribosomal protein uS11 RPS14A): reduction of function, systematic mutation set, reduced temperature (20°C) PMID:34663920
- SNG1 (Sng1p): overexpression, classical genetics PMID:27033517
- SSA3 (Hsp70 family ATPase SSA3): overexpression, classical genetics PMID:12808289
- TAT1 (amino acid transporter TAT1): overexpression, homozygous diploid, reduced temperature (10°C) PMID:25725023
- TAT2 (aromatic amino acid transmembrane transporter TAT2): overexpression, homozygous diploid, reduced temperature (10°C) PMID:25725023
- TOR1 (phosphatidylinositol kinase-related protein kinase TOR1): null, classical genetics, reduced temperature (12°C) PMID:22747505
- TUB2 (beta-tubulin): reduction of function, classical genetics, restrictive temperature (10°C) PMID:21042413
- UBP1 (ubiquitin-specific protease UBP1): overexpression, homozygous diploid, reduced temperature (10°C) PMID:25725023

Further genes annotated to more specific terms (4):
- PRO2 (glutamate-5-semialdehyde dehydrogenase)
- TRP1 (phosphoribosylanthranilate isomerase TRP1)
- GTR1 (Rag GTPase GTR1)
- PRO1 (glutamate 5-kinase)

Child terms with annotated genes: cold sensitivity: decreased (inorganic phosphate) (9); cold sensitivity: decreased (tryptophan) (2)
